Organism: Homo sapiens
Source: ChEA3 tissue library, urinary
Content: genes co-expressed with the factor in samples of this tissue

Co-expressed genes (300):
PPP1R17 GAP43 NEUROD4 DCX STMN2 PRL CHRNB3 HBD NHLH1 LAMP5 NEUROD1 KLF2P1 ATOH1 DCT SLC17A6 ARHGAP19-SLIT1 PLAC1 GNG3 BTBD17 IL17B RP11-305B6.1 RP11-3L10.3 RPS27P22 C22orf31 RPL21P18
TAGLN3 AC090602.2 PLP1 MCRIP2P1 TNNC2 CNTN2 RP11-404O13.4 YWHAZP2 EBAG9 RP11-120I21.3 PNOC EMC4 SPRR2F NSG2 SDAD1 RNF7 TCEAL4 RP11-3L10.2 RAMAC RBP1 ZNF830 MYL11 RPS17P14 RPL7P44 RP11-324H7.1
KCNJ2 RTN1 PDCL3 RP11-467I20.3 NPM1P40 FNDC5 SNRPGP10 XPA ATP6V1G2 LEO1 KCNJ3 PAK1IP1 EIF1B PUS3 PRR32 CCL1 SMIM19 LRRC69 CTC-479C5.11 ISL1 GFRA3 UTP3 NAA35 GNL2P1 RXFP2
ING3 CAMLG DEUP1 MYF6 RP11-94D20.1 MED19 NCBP2AS2 SRP19 RP11-1035H13.3 TSPAN2 FGF23 SMIM10L1 HOXD1 TNNI3 GMFB PCDHA11 GGNBP2 CTB-1048E9.7 POTEF WI2-1896O14.1 ARL16 OLIG3 ZSCAN16 RP3-340B19.2 CES5AP1
SPIN2B PBDC1 UTP23 MPHOSPH10 ZCRB1 CFDP1 IWS1 MESD PPIL4 C14orf119 MRPL21 RP11-543B16.1 RP11-706O15.8 ASCL1 CCDC59 SARNP ADAM18 SLC5A7 SGCG SELENOH RPSAP48 C1orf105 LIM2 MSANTD4 RPSAP29
NCALD OLFM3 RPL5 RP11-817O13.1 DYNLT1 RP9 PPY SOX10 NEUROD2 UQCC4 RPL13P12 RP11-586D5.3 DNAJC25 ANKRD36BP1 ARL3 RP11-319C21.1 EID1 HMGB1P20 TMSB15B TMTC3 ARL14EP RHOQP3 TCEAL2 HES6 TCEAL3
RP11-179A10.2 RPL21P38 AP000866.1 KIAA1586 TMEM223 SINHCAFP2 ELSPBP1 RP11-20O24.4 FAM217B ZCCHC17 TMEM31 SAMD15 MFAP1 PRDX4 CCDC160 PRRG3 ZNF669 TERF2IP PTRH2 SMPX RP11-235D19.2 IFTAP COMMD2 RTF1 TGS1
RPS3AP29 PINX1 GTF2F1 FAM162A RPL21P10 SVBP BLOC1S4 NIFK MRPL57 CIRSR RPP38 NEFL RP1-140K8.2 ZNF35 RSL1D1 TAF7 ATP6V1G1 DYNC2I1 PHAX SCG2 SNHG33 CCDC82 TAL2 BCL2L2-PABPN1 PCDHB2
P3H4 HSPB3 YAE1 CADM1 CEP57 BEX2 DKKL1 RBM22 RPL7P48 GTF2A2 ENO3 PABPC1P3 MRPS31 NAP1L3 NRBF2 AL022237.3 RP11-80H18.3 ELAC1 RPL5P18 RPS3AP44 MAFB GOLIM4 KLRF2 SEPTIN7 BORCS7
COA8 TCEAL1 TXNL4A KREMEN2 RPS3AP5 PPP2R3C DPCD JAGN1 YIPF5 DNAJC2 UPF3B LEMD1 APOBEC2 RP11-356O24.1 RPS15AP38 RP11-812D23.1 SPCS2 CHRNA3 ACTC1 MYBPC2 C1orf52 MRPL32 IFI27L1 TCEA1P2 PSPC1
CER1 HDAC2 ZIC1 NPY RP11-118F2.2 RP11-336N8.3 RWDD1 PCDHGA10 HRC LTV1 OCA2 RIOK1 BRINP1 BMPR1B FKBP1B PSMD7 UFL1 SYT4 SLC60A2P1 CTC-487M23.8 SOST MTF2 SMARCE1 P2RX3 CWC27
NDUFB6 IFT54 NOL7 POTEE ADAMTS8 PSMA7 MAGEH1 STAG3L4 NUCB2 ZDHHC8BP FAM181A SKP1P3 OR10D4P RP11-449H3.3 RPL7P3 GPATCH4 HNRNPCP3 MRPS21 PMEL CXXC5 C11orf58 DNAAF2 MRPL13 BEX1 RPL21P4

Transcription factor: NEUROG1 (neurogenin 1)
